Phenotype: Abnormality of ethmoid sinus
Species: Homo sapiens
Database: Human Phenotype Ontology gene annotations
Description: An abnormality of an ethmoid sinus.
Identifier: HP:3000040
Synonyms: Abnormality of ethmoidal air cells
Parent terms: is a Abnormal paranasal sinus morphology

Genes with this phenotype in their diseases (1):
- YWHAZ (tyrosine 3-monooxygenase/tryptophan 5-monooxygenase activation protein zeta): Popov-Chang syndrome (OMIM:618428, 1/1)
